Organism: Homo sapiens
Source: Enrichr library lncHUB lncRNA Co-Expression
Set type: genes whose expression correlates most with the named gene across public RNA-seq samples
Resource: https://amp.pharm.mssm.edu/lnchub/

Genes (100):
CPNE4, LRRC9, CFAP69, TRPM8, MON1B, PIGH, MIPEP, GLB1L2, ACAD8, BHLHA15, TRPM4, TMEM74B, CWH43, SGSM3, TBPL1, PCSK1N, NPDC1, MPC2, BEND4, CAMKK2, RWDD2A, MEP1B, SIM2, SPDEF, C19orf48P,
SPON2, TRIM68, ARFGEF3, ZNF613, TRIM36, CABP7, SLC6A5, FAAH, TECPR1, C1QTNF3-AMACR, STEAP2, CREB3L4, SST, COL9A2, FFAR2, BBS4, RTBDN, ENDOD1, GOLM1, CHRM1, RNF41, HOXB13, CHRNA2, TMPRSS2, NEDD4L,
DHRS7, CFC1B, GIPR, RCAN3, NLRP8, ZNF30, SYT7, PCNX4, DNAH8, FOLH1, PDLIM5, PTPRN2, ZNF350, TSPAN1, TBL1Y, PNPLA7, SMS, TRPV6, CFC1, ANKRD37, PRAC1, SLC30A4, RABEP2, OR52I1, NUDT8,
ABCC4, C1QTNF9B, MESP1, GDF15, SLC45A3, CCDC83, NKX3-1, AMACR, NAAA, C1QTNF9, PAOX, KLK3, ADRB1, TMEFF2, NANS, ALDH1A3, KLK4, FAM131C, IAPP, STEAP1, FAM3B, PMEPA1, DMRTC1, ADPRM, PRAC2

Set: GPC5-AS1
